Relations of Homo sapiens CCDC54 in MSigDB transcription factor motif sets, through Pathway Commons

CCDC54 has its expression controlled by ATF3.